PER1
Homo sapiens, miEAA, NPInter mature

microRNAs (26):
- hsa-miR-135a-3p
- hsa-miR-4323
- hsa-miR-519b-3p
- hsa-miR-4254
- hsa-miR-4298
- hsa-miR-4251
- hsa-miR-485-3p
- hsa-miR-484
- hsa-miR-3122
- hsa-miR-1302
- hsa-miR-10b-3p
- hsa-miR-148b-3p
- hsa-miR-626
- hsa-miR-30c-1-3p
- hsa-miR-4306
- hsa-miR-1253
- hsa-miR-1207-3p
- hsa-miR-3155a
- hsa-miR-185-3p
- hsa-miR-30c-2-3p
- hsa-miR-519a-3p
- hsa-miR-28-3p
- hsa-miR-3150a-3p
- hsa-miR-24-2-5p
- hsa-miR-580-3p
- hsa-miR-519c-3p
